Pathway: Ionotropic glutamate receptor pathway
Species: Homo sapiens
Database: PANTHER Pathway, Enrichment Map gene sets
Identifier: P00037

Genes (35):
- GRIA1 (glutamate ionotropic receptor AMPA type subunit 1)
- GRIA2 (glutamate ionotropic receptor AMPA type subunit 2)
- GRIA3 (glutamate ionotropic receptor AMPA type subunit 3)
- GRIA4 (glutamate ionotropic receptor AMPA type subunit 4)
- GRIK1 (glutamate ionotropic receptor kainate type subunit 1)
- GRIK2 (glutamate ionotropic receptor kainate type subunit 2)
- GRIK3 (glutamate ionotropic receptor kainate type subunit 3)
- GRIK4 (glutamate ionotropic receptor kainate type subunit 4)
- GRIK5 (glutamate ionotropic receptor kainate type subunit 5)
- GRIN1 (glutamate ionotropic receptor NMDA type subunit 1)
- GRIN2A (glutamate ionotropic receptor NMDA type subunit 2A)
- GRIN2B (glutamate ionotropic receptor NMDA type subunit 2B)
- GRIN2C (glutamate ionotropic receptor NMDA type subunit 2C)
- GRIN2D (glutamate ionotropic receptor NMDA type subunit 2D)
- GRIN3A (glutamate ionotropic receptor NMDA type subunit 3A)
- GRM2 (glutamate metabotropic receptor 2)
- GRM3 (glutamate metabotropic receptor 3)
- SHANK1 (SH3 and multiple ankyrin repeat domains 1)
- SHANK3 (SH3 and multiple ankyrin repeat domains 3)
- SLC17A6 (solute carrier family 17 member 6)
- SLC17A8 (solute carrier family 17 member 8)
- SLC1A1 (solute carrier family 1 member 1)
- SLC1A2 (solute carrier family 1 member 2)
- SLC1A3 (solute carrier family 1 member 3)
- SLC1A6 (solute carrier family 1 member 6)
- SLC1A7 (solute carrier family 1 member 7)
- SNAP23 (synaptosome associated protein 23)
- SNAP25 (synaptosome associated protein 25)
- SNAP29 (synaptosome associated protein 29)
- STX11 (syntaxin 11)
- STX19 (syntaxin 19)
- VAMP1 (vesicle associated membrane protein 1)
- VAMP2 (vesicle associated membrane protein 2)
- VAMP3 (vesicle associated membrane protein 3)
- VAMP8 (vesicle associated membrane protein 8)
